Gene list: Lung V2 (HLCA)-ann Level 4-EC Venous Systemic
Species: Homo sapiens
Database: Enrichr library Azimuth 2023
Set type: marker genes of a cell type
Resource: https://azimuth.hubmapconsortium.org/

Genes (9):
- RAMP2 (receptor activity modifying protein 2)
- IGFBP7 (insulin like growth factor binding protein 7)
- CLEC14A (C-type lectin domain containing 14A)
- PLVAP (plasmalemma vesicle associated protein)
- MGP (matrix Gla protein)
- SPARCL1 (SPARC like 1)
- A2M (alpha-2-macroglobulin)
- ACKR1 (atypical chemokine receptor 1 (Duffy blood group))
- GNG11 (G protein subunit gamma 11)
